Organism: Homo sapiens
Source: RegNetwork

Targets (2):
GPS2 TAB3

Regulator: MAP3K7CL (MAP3K7 C-terminal like)
